Dissection Of Aorta
Homo sapiens, Harmonizome dataset DisGeNET Gene-Disease Associations

Link: https://www.disgenet.org/browser/0/1/0/C0340643
Set type: disease
Association: gene-disease associations curated from genetic association studies
Measurement: genetic association by data aggregation from genome-wide association and other genetic association studies

Genes (133):
ACCS, ACE, ACE2, ACSS2, ACTA2, ACTB, AGT, AKR1C4, ANGPT2, ANGPTL6, APOB, APOE, ATG4B, ATG5, ATG7, BOP1, CALR, CASP3, CBLIF, CCHCR1, CCL2, CCN2, CCR2, COL1A1, COL3A1,
CRISP2, CRP, CSF2, DBP, EFEMP2, ELAVL2, ELN, ENG, EZH2, FBLN1, FBLN5, FBN1, FHL1, FOXE3, GABPA, GCLC, HDAC6, HIF1A, HSP90AA1, IFNG, IL11, IL17A, IL18, IL18BP, IL1B,
IL22, IL4, IL5, IL6, IL6ST, KLF15, LATS1, LDLR, LOX, MAP2K7, MAPK3, MDM2, MFN2, MMP12, MMP14, MMP2, MMP3, MMP8, MMP9, MPL, MST1, MSTN, MT-CO1, MT-CO2, MT-CO3,
MT-ND1, MT-ND4, MT-ND5, MT-ND6, MYH11, MYLK, NFE2L2, NLRP3, PCSK9, PECAM1, PKD2, PLA2G15, PLOD1, PRKG1, PRSS55, PTGER4, PTGFR, PTPN22, RAB7A, RAB7B, RAG1, RNF213, RRAD, RUNX1T1, SELE,
SELENBP1, SERPINA1, SESN2, SH2B3, SHBG, SLC2A10, SMAD2, SMAD3, SMAD4, SMARCA4, SOCS3, SOD1, SPINK5, SPP1, SPZ1, STAT1, STAT3, STK4, TAGLN, TGFBR1, TGFBR2, TGFBR3, THBS1, THBS4, TIMP3,
TLN1, TNF, TNNI3, TRIM25, TRO, VKORC1, VPS51, YAP1
